Organism: Homo sapiens
Source: Enrichr library COMPARTMENTS Curated 2025
Set type: proteins located in a subcellular compartment
Resource: https://compartments.jensenlab.org/Search

Genes (24):
- MYH11 (myosin heavy chain 11)
- MYH3 (myosin heavy chain 3)
- MYL4 (myosin light chain 4)
- MYL6B (myosin light chain 6B)
- MYH7 (myosin heavy chain 7)
- MYH6 (myosin heavy chain 6)
- MYH13 (myosin heavy chain 13)
- MYH14 (myosin heavy chain 14)
- MYH8 (myosin heavy chain 8)
- MYH15 (myosin heavy chain 15)
- MYL11 (myosin light chain 11)
- MYH4 (myosin heavy chain 4)
- MYH1 (myosin heavy chain 1)
- MYL9 (myosin light chain 9)
- MYH2 (myosin heavy chain 2)
- MYO18A (myosin XVIIIA)
- MYL5 (myosin light chain 5)
- MYH10 (myosin heavy chain 10)
- MYL1 (myosin light chain 1)
- MYL6 (myosin light chain 6)
- MYL3 (myosin light chain 3)
- MYO18B (myosin XVIIIB)
- MYH7B (myosin heavy chain 7B)
- MYH9 (myosin heavy chain 9)

Gene set: MYOSIN II COMPLEX
